Organism: Mus musculus
Source: miEAA, TransmiR Transcription factors precursor

microRNAs (138):
- mmu-let-7a-2
- mmu-let-7g
- mmu-let-7k
- mmu-mir-100
- mmu-mir-101a
- mmu-mir-101c
- mmu-mir-10a
- mmu-mir-1191b
- mmu-mir-12178
- mmu-mir-12180
- mmu-mir-12188
- mmu-mir-12196
- mmu-mir-122
- mmu-mir-12201
- mmu-mir-12202
- mmu-mir-12203
- mmu-mir-125b-1
- mmu-mir-125b-2
- mmu-mir-128-2
- mmu-mir-129-2
- mmu-mir-141
- mmu-mir-148a
- mmu-mir-153
- mmu-mir-1839
- mmu-mir-186
- mmu-mir-191
- mmu-mir-192
- mmu-mir-1927
- mmu-mir-1931
- mmu-mir-1933
- mmu-mir-1938
- mmu-mir-194-2
- mmu-mir-1956
- mmu-mir-1961
- mmu-mir-1970c
- mmu-mir-200c
- mmu-mir-211
- mmu-mir-22
- mmu-mir-26a-1
- mmu-mir-28a
- mmu-mir-29a
- mmu-mir-29b-1
- mmu-mir-301a
- mmu-mir-3062
- mmu-mir-3064
- mmu-mir-3067
- mmu-mir-3068
- mmu-mir-3076
- mmu-mir-3084-1
- mmu-mir-3099
- mmu-mir-3101
- mmu-mir-3103
- mmu-mir-3109
- mmu-mir-339
- mmu-mir-340
- mmu-mir-343
- mmu-mir-3473d
- mmu-mir-3473g
- mmu-mir-3572
- mmu-mir-425
- mmu-mir-455
- mmu-mir-483
- mmu-mir-505
- mmu-mir-5100
- mmu-mir-5103
- mmu-mir-5113
- mmu-mir-5116
- mmu-mir-5123
- mmu-mir-5124a
- mmu-mir-5128
- mmu-mir-5133
- mmu-mir-5134
- mmu-mir-5136
- mmu-mir-5623
- mmu-mir-592
- mmu-mir-6236
- mmu-mir-6353
- mmu-mir-6379
- mmu-mir-6392
- mmu-mir-6404
- mmu-mir-6418
- mmu-mir-6537
- mmu-mir-670
- mmu-mir-675
- mmu-mir-687
- mmu-mir-6899
- mmu-mir-6911
- mmu-mir-6921
- mmu-mir-6922
- mmu-mir-6926
- mmu-mir-6931
- mmu-mir-6934
- mmu-mir-6936
- mmu-mir-6965
- mmu-mir-6969
- mmu-mir-697
- mmu-mir-6972
- mmu-mir-6975
- mmu-mir-6990
- mmu-mir-6991
- mmu-mir-6993
- mmu-mir-6995
- mmu-mir-700
- mmu-mir-7001
- mmu-mir-7004
- mmu-mir-7019
- mmu-mir-7022
- mmu-mir-7042
- mmu-mir-7048
- mmu-mir-7054
- mmu-mir-7063
- mmu-mir-7067
- mmu-mir-7068
- mmu-mir-7084
- mmu-mir-7089
- mmu-mir-7116
- mmu-mir-7117
- mmu-mir-7118
- mmu-mir-719
- mmu-mir-721
- mmu-mir-7212
- mmu-mir-7224
- mmu-mir-7240
- mmu-mir-760
- mmu-mir-7653
- mmu-mir-7664
- mmu-mir-7666
- mmu-mir-7668
- mmu-mir-7671
- mmu-mir-7684
- mmu-mir-7687
- mmu-mir-802
- mmu-mir-8093
- mmu-mir-8094
- mmu-mir-8102
- mmu-mir-8103
- mmu-mir-8107
- mmu-mir-8114

microRNA set: Onecut1
